Organism: Gallus gallus
Source: Gene Ontology annotations
Aspect: biological process
Evidence codes: IEA electronic annotation

Genes annotated directly (3):
- CDC42 (cell division cycle 42): involved in, IEA
- ANKFY1 (ankyrin repeat and FYVE domain containing 1): involved in, IEA
- PPT1 (palmitoyl-protein thioesterase 1): involved in, IEA

Further genes annotated to more specific terms (1):
- APPL2 (adaptor protein, phosphotyrosine interacting with PH domain and leucine zipper 2)

GO term: positive regulation of pinocytosis
Any process that activates, maintains or increases the rate of pinocytosis. Pinocytosis is the process in which cells take in liquid material from their external environment; literally 'cell drinking'. Liquid is enclosed in vesicles, formed by invagination of the plasma membrane. These vesicles then move into the cell and pass their contents to endosomes.
Identifier: GO:0048549
Synonyms: up regulation of pinocytosis; up-regulation of pinocytosis; upregulation of pinocytosis
Parent terms: is a positive regulation of endocytosis; is a regulation of pinocytosis
Regulates: positively regulates pinocytosis
Child terms with annotated genes: positive regulation of macropinocytosis (1)
